Organism: Escherichia coli K-12
Source: Gene Ontology annotations
Aspect: cellular component
Evidence codes: IPI physical interaction

Genes annotated directly (4):
- ftsX (cell division protein FtsX): part of, IPI PMID:10048040
- hypE (carbamoyl dehydratase HypE): part of, IPI PMID:15291820
- hypF (carbamoyl--): part of, IPI PMID:15291820
- ftsE (cell division protein FtsE): part of, IPI PMID:10048040

GO term: ATPase complex
A protein complex which is capable of ATPase activity.
Identifier: GO:1904949
Parent terms: is a catalytic complex
